GO term: positive regulation of adenylate cyclase-activating G protein-coupled receptor signaling pathway
Species: Canis lupus familiaris
Database: Gene Ontology annotations
Description: Any process that activates or increases the frequency, rate or extent of an adenylate cyclase-activating G protein-coupled receptor signaling pathway.
Identifier: GO:0106071
Synonyms: positive regulation of adenylate cyclase-activating G-protein coupled receptor signaling pathway
Parent terms: is a positive regulation of G protein-coupled receptor signaling pathway; is a regulation of adenylate cyclase-activating G protein-coupled receptor signaling pathway
Regulates: positively regulates adenylate cyclase-activating G protein-coupled receptor signaling pathway
Aspect: biological process
Evidence codes: IEA electronic annotation

Genes annotated directly (3):
- NOS1 (nitric oxide synthase 1): involved in, IEA
- GSK3A (glycogen synthase kinase 3 alpha): involved in, IEA
- POMC (proopiomelanocortin): involved in, IEA
